Set: chromosome condensation
Species: Homo sapiens
Database: Harmonizome dataset GO Biological Process Annotations 2015
Description: The progressive compaction of dispersed interphase chromatin into threadlike chromosomes prior to mitotic or meiotic nuclear division, or during apoptosis, in eukaryotic cells. (Gene Ontology, GO_0030261)
Link: http://amigo.geneontology.org/amigo/term/GO:0030261
Set type: biological process

Genes (27):
- ACIN1 (apoptotic chromatin condensation inducer 1)
- AIFM1 (apoptosis inducing factor mitochondria associated 1)
- AKAP8 (A-kinase anchoring protein 8)
- CDCA5 (cell division cycle associated 5)
- CDK1 (cyclin dependent kinase 1)
- CHMP1A (charged multivesicular body protein 1A)
- DFFB (DNA fragmentation factor subunit beta)
- ERN2 (endoplasmic reticulum to nucleus signaling 2)
- GPER1 (G protein-coupled estrogen receptor 1)
- H1-7 (H1.7 linker histone)
- HMGA2 (high mobility group AT-hook 2)
- NCAPD2 (non-SMC condensin I complex subunit D2)
- NCAPD3 (non-SMC condensin II complex subunit D3)
- NCAPG (non-SMC condensin I complex subunit G)
- NCAPG2 (non-SMC condensin II complex subunit G2)
- NCAPH (non-SMC condensin I complex subunit H)
- NCAPH2 (non-SMC condensin II complex subunit H2)
- NUSAP1 (nucleolar and spindle associated protein 1)
- PHF13 (PHD finger protein 13)
- PRM1 (protamine 1)
- PRM2 (protamine 2)
- SMC2 (structural maintenance of chromosomes 2)
- SMC4 (structural maintenance of chromosomes 4)
- STRA8 (stimulated by retinoic acid 8)
- TENT4A (terminal nucleotidyltransferase 4A)
- TOP2A (DNA topoisomerase II alpha)
- TTN (titin)
